Thiolactomycin
Homo sapiens, DSigDB

Evidence: PubChem bioassay activity

Targets (3):
- MPHOSPH8 (M-phase phosphoprotein 8): Potency 50.1187 uM
- POLB (DNA polymerase beta): Potency 25.1189 uM
- POLH (DNA polymerase eta): Potency 14.1254 uM
